sodium channel inhibitor activity
Homo sapiens, Gene Ontology annotations

Binds to and stops, prevents, or reduces the activity of a sodium channel.

Identifier: GO:0019871
Parent terms: is a ion channel inhibitor activity; is a sodium channel regulator activity
Aspect: molecular function
Evidence codes: IBA biological aspect of ancestor; IDA direct assay; IEA electronic annotation; ISS sequence or structural similarity

Genes annotated directly (8):
- CAMK2D (calcium/calmodulin dependent protein kinase II delta): enables, IDA (has input SCN5A) PMID:22514276
- COMMD1 (copper metabolism domain containing 1): enables, IDA PMID:14645214
- DDI2 (DDI proteasomal shuttling factor 2): enables, IDA PMID:8836035
- NEDD4 (NEDD4 E3 ubiquitin protein ligase): enables, IDA PMID:10642508; IBA; IEA
- NEDD4L (NEDD4 like E3 ubiquitin protein ligase): enables, IDA (has input SCN5A) PMID:15217910; IBA; IEA
- PCSK9 (proprotein convertase subtilisin/kexin type 9): enables, IDA PMID:22493497
- SCN1B (sodium voltage-gated channel beta subunit 1): enables, IBA; IEA; ISS PMID:17884088
- SCN3B (sodium voltage-gated channel beta subunit 3): enables, IBA
